Organism: Homo sapiens
Source: Enrichr library Rare Diseases GeneRIF Gene Lists
Set type: genes associated with a disease
Resource: https://www.ncbi.nlm.nih.gov/gene/about-generif

Genes (25):
CPAP, ORC1, BRCA1, CHEK1, TP53BP1, WDR4, CEP152, XRCC4, DNMT1, RBBP8, ATR, PLK4, FANCD2, TRAIP, UBE3A, NRXN1, NBN, MDC1, POLH, MCPH1, TP53, MAP4, PCNT, ATRIP, ASPM

Gene list: Seckel syndrome
